Organism: Homo sapiens
Source: singleCellBase
Tissue: Synovium

Markers, PMID 32601335 (1):
- CD1C (CD1c molecule)

Cell type: Dendritic cells, Synovium
Papers: Distinct synovial tissue macrophage subsets regulate inflammation and remission in rheumatoid arthritis
